Set: synaptic vesicle clustering (GO:0097091)
Species: Drosophila melanogaster
Database: FlyEnrichr library GO Biological Process GeneRIF Predicted zscore
Set type: genes predicted for the term from their co-expression with genes already linked to it

Genes (98):
Blimp-1, ewg, Syt4, Appl, Dscam2, rut, norpA, Pde6, nwk, Ank2, Lpin, per, wrd, rdgB, 5-HT1A, CASK, Cow, Sik2, eys, Plc21C, Tusp, Oamb, lap, tow, unc-104,
Shal, sdt, sick, beta-Spec, Rab3, dlg1, Hs3st-A, Sema1a, Tace, Nep3, 2mit, anchor, app, Mhcl, rg, Aplip1, inaE, Mob2, fred, Nrx-1, Nf1, cpo, pan, Dop1R1, Pka-C1,
Ten-a, Schip1, Rbp, futsch, 5-HT2B, shi, wnd, unc-13, stmA, Wdr62, side, Alk, Pcf11, Cadps, Gfrl, shakB, chn, Syt1, wit, Atg1, robo3, Atpalpha, cpx, sgg, Syn,
Galphao, Actbeta, mGluR, Ace, CadN, Nlg2, Pkn, RhoGAPp190, CaMKII, comt, sns, Lrrk, RhoGEF3, Dap160, nSyb, Cds, brp, tau, bchs, csw, ths, Lar, Octalpha2R
